Organism: Danio rerio
Source: Gene Ontology annotations
Aspect: biological process
Evidence codes: IBA biological aspect of ancestor; IEA electronic annotation; IMP mutant phenotype; ISS sequence or structural similarity

Genes annotated directly (5):
- ctps1a (CTP synthase 1a): involved in, ISS
- banf1 (barrier to autointegration nuclear assembly factor 1): involved in, ISS
- ilrun (inflammation and lipid regulator with UBA-like and NBR1-like domains): involved in, IBA
- gpatch3 (G-patch domain containing 3): involved in, IEA
- pias4a (protein inhibitor of activated STAT, 4a): acts upstream of or within, IMP PMID:22345667

GO term: negative regulation of type I interferon production
Any process that stops, prevents, or reduces the frequency, rate, or extent of type I interferon production. Type I interferons include the interferon-alpha, beta, delta, episilon, zeta, kappa, tau, and omega gene families.
Identifier: GO:0032480
Synonyms: down regulation of type I interferon production; down-regulation of type I interferon production; downregulation of type I interferon production; negative regulation of type I IFN production
Parent terms: is a negative regulation of cytokine production; is a regulation of type I interferon production
Regulates: negatively regulates type I interferon production
